Organism: Homo sapiens
Source: Harmonizome dataset HPO Gene-Disease Associations
Set type: phenotype
Association: gene-phenotype associations by mapping disease genes to disease phenotypes
Measurement: association by data aggregation

Genes (67):
ANTXR1, BCR, BRCA2, BRIP1, CHD7, CRKL, DHCR7, DHODH, EFTUD2, ERCC4, ERF, FAM20C, FANCA, FANCB, FANCC, FANCD2, FANCE, FANCF, FANCG, FANCI, FANCL, FANCM, FGF10, FGFR1, FGFR2,
FGFR3, FOXE1, FRAS1, FREM2, GRIP1, HDAC8, HOXD13, IGBP1, IRF6, LMNA, MAPK1, MBTPS2, MED12, NBN, NFIX, NIPBL, OFD1, PALB2, POLR1C, POLR1D, POR, PTDSS1, PTH1R, PTPN14, RAD21,
RAD51C, RECQL4, SALL4, SEMA3E, SETBP1, SHH, SLX4, SMC1A, SMC3, SOST, SPINT2, TCOF1, TCTN3, TP63, WNT3, ZMPSTE24, ZNF335

Set: abnormality of the choanae
Abnormality of the choanae (the posterior nasal apertures). (Human Phenotype Ontology, HP_0000415)
Link: http://compbio.charite.de/hpoweb/showterm?id=HP:0000415
